Organism: Caenorhabditis elegans
Source: Gene Ontology annotations
Aspect: molecular function
Evidence codes: IBA biological aspect of ancestor; IDA direct assay

Genes annotated directly (3):
- car-1 (Protein LSM14 homolog car-1): enables, IDA PMID:18430416
- hmg-12 (High mobility group protein hmg-12): enables, IDA PMID:18430416
- pqn-51 (Prion-like-(Q/N-rich)-domain-bearing protein): enables, IBA

GO term: RNA polymerase II core promoter sequence-specific DNA binding
Binding to a DNA sequence that is part of the core promoter of a RNA polymerase II-transcribed gene.
Identifier: GO:0000979
Parent terms: is a RNA polymerase II transcription regulatory region sequence-specific DNA binding; is a core promoter sequence-specific DNA binding
